Organism: Mus musculus
Source: miEAA, GO Annotations indirect mature

microRNAs (3):
- mmu-miR-1894-5p
- mmu-miR-3473c
- mmu-miR-692

microRNA set: hepatic duct development (GO:0061011)
